NONMMUG005046
Mus musculus, miEAA, NPInter mature

microRNAs (7):
mmu-miR-149-5p, mmu-miR-153-3p, mmu-miR-193a-3p, mmu-miR-3064-5p, mmu-miR-3085-3p, mmu-miR-490-3p, mmu-miR-758-3p
